GO0046839 phospholipid dephosphorylation
Homo sapiens, miEAA, miRWalk GO mature

microRNAs (5):
- hsa-miR-186-5p
- hsa-miR-21-5p
- hsa-miR-26b-5p
- hsa-miR-335-5p
- hsa-miR-9-5p
